Organism: Homo sapiens
Source: Harmonizome dataset TargetScan Predicted Conserved microRNA Targets
Set type: microRNA
Association: target gene-microRNA associations predicted using conserved miRNA seed sequences
Measurement: association by computational motif search

Genes (129):
NUP50, AP1S3, RPS6KA3, PIK3CA, NACC2, DDI1, ZNF770, UBR1, ZDHHC15, ARHGAP26, RASGEF1A, WDR44, KCNA1, METAP2, CFAP418, PARP8, EPHA3, AFF3, FCRL1, BAHD1, BICRAL, RNF4, UBTD2, MNT, BMP2,
LAMTOR3, FOS, NREP, EPHA4, ARHGAP42, PCDHB5, RAB5B, GRIA2, ROBO1, FAM135A, USP13, DPP6, BAZ2B, CTLA4, LCOR, BMPR2, IREB2, HIPK2, GON4L, YWHAZ, GNPTG, SHOX2, ABAT, TRIM9, ARPP19,
SCAMP5, C1orf52, TOPBP1, CNTN3, PKD2, STAT5B, SYT11, C5orf24, MIER3, VCPIP1, TUSC2, EIF5B, GTF2I, UVRAG, EVA1A, NKX3-2, PNISR, LRATD1, NFYB, TMEM135, ZNF24, ENAH, CELF2, SNCB, PER3,
TMEM33, LMO4, DCAF10, ALKBH1, UNC13C, WWTR1, KCNA5, CREB5, TRA2B, DNAJB14, CAPN6, SELENOO, CNTN2, KMT2C, MMP16, FOXP3, LUC7L3, SCMH1, ELK1, SPOCK2, GPX6, NCOA7, UBE2QL1, YTHDF3, MFAP3,
SBNO1, TGFA, ATG2B, FOXP2, RBBP4, TRPS1, NUFIP2, KIAA1755, FBXO33, ZNF644, ACVR1C, DCLK1, PRPF40A, NFIB, MBNL3, CHIC1, RAB8B, ARL11, BTBD3, USP37, TLL1, NALF2, AFF2, TACR1, MTMR3,
ITGB3, HPCAL4, VSIR, KPNA6

Gene set: hsa-miR-490-5p
Link: http://www.targetscan.org/cgi-bin/targetscan/vert_70/targetscan.cgi?mirg=hsa-miR-490-5p
